Organism: Homo sapiens
Source: TransmiR v3, literature

Activated microRNAs (1):
- hsa-mir-301a: HK-2, ChIP, Luciferase reporter assay; PMID 29022913

Regulated microRNAs, direction not stated (1):
- hsa-mir-373: feedback loop; PMID 22876037

Transcription factor: MBD2 (methyl-CpG binding domain protein 2)
